Set: MRPL24
Species: Homo sapiens
Database: Enrichr library BioPlex 2017
Set type: proteins that physically interact with the named protein or belong to its complex
Resource: http://bioplex.hms.harvard.edu/

Genes (13):
MRPL10 MRPL28 MRPL37 MRPL39 MRPL4 MRPL41 MRPL42 MRPL47 MRPL50 MRPS30 RPL18 RPL6 RPS8
